GO term: inositol oxygenase activity
Species: Xenopus laevis
Database: Gene Ontology annotations
Description: Catalysis of the reaction: myo-inositol + O2 = D-glucuronate + H2O + H+.
Identifier: GO:0050113
Synonyms: myo-inositol oxygenase activity
Parent terms: is a monooxygenase activity; is a oxidoreductase activity, acting on single donors with incorporation of molecular oxygen
Aspect: molecular function
Evidence codes: IEA electronic annotation

Genes annotated directly (2):
- miox.L (myo-inositol oxygenase L homeolog): enables, IEA
- miox.S (myo-inositol oxygenase S homeolog): enables, IEA
